Organism: Homo sapiens
Source: Harmonizome
Statements describing functions of genes distilled from biomedical publications

nonvertebral: FABP3, FGFR1, MTHFR, TIMP2
hypocellularity: ADA, TERC
schwannomatosis: S100B, SMARCB1
levetiracetam: ALPL, SV2A
t144: CTBP1, CTBP2, CYP17A1, TNNI3
arachnodactyly: CTSC, FBN2, FGFR3
  Abnormally long and slender fingers (spider fingers). (Human Phenotype Ontology, HP_0001166)
mor1: OPRM1, TAC1
dissociative: PRL, SLC6A4
connexons: GJA1, GJB2, PANX1, PANX2
t308: AKT1, IL12RB1, IL1B, IL4R, TNF
pepck1: G6PC1, PCK1, PCK2
e3e3: APOE, CARD10, PARP1
carbamoylphosphate: CAD, PRMT5
sidd: MIR17, RAB1A
p493: GLS, MYC
cangrelor: IL6, IL6R, P2RY12
a13: ANXA13, HOXA13
chromatoid: DDX20, NANOS1, PUM2
agranulocytosis: ELANE, HLA-DQB1
t92a: DIO2, PPARG
irida: EPO, TMPRSS6
pc56a: FURIN, PCSK5, PCSK9, PPARA
rectus: FKRP, MMP2, TIMP1, TIMP2
fungemia: IL10, IL12B
lrig3: ERBB2, ERBB3, ERBB4, LRIG1, LRIG3
  leucine-rich repeats and immunoglobulin-like domains 3.  (NCBI Entrez Gene Database, 121227)
salicylic: IRS1, PTGS1
hypocretin: HCRT, HCRTR1, HCRTR2, HLA-DQB1, IGFBP3, NR6A1
mir1385p: ADGRA2, MIR138-1
myoadenylate: AMPD1, CPT1B
pag2: ASAP1, REPS2

Collection: GeneRIF Biological Term Annotations
